Myeloid cell, Kidney
Mus musculus, CellMarker 2.0

Cell Ontology: CL:0000763
Papers: Kidney Single-Cell Atlas Reveals Myeloid Heterogeneity in Progression and Regression of Kidney Disease. Journal of the American Society of Nephrology : JASN 2020 (PMID 32978267)
Tissue: Kidney
Condition: normal

Marker genes (2):
- Tuba1b (tubulin, alpha 1B): experiment (PMID 32978267)
- Top2a (topoisomerase (DNA) II alpha): experiment (PMID 32978267)
